somatodendritic compartment
Bos taurus, Gene Ontology annotations

The region of a neuron that includes the cell body (cell soma) and dendrite(s), but excludes the axon.

Identifier: GO:0036477
Parent terms: is a cellular anatomical structure
Child terms with annotated genes: neuronal cell body (199); dendritic tree (323)
Aspect: cellular component
Further genes annotated only to more specific terms: 437
Evidence codes: IEA electronic annotation; ISS sequence or structural similarity

Genes annotated directly (6):
- CACNG4 (calcium voltage-gated channel auxiliary subunit gamma 4): located in, IEA
- LDLR (low density lipoprotein receptor): located in, IEA
- CACNG3 (calcium voltage-gated channel auxiliary subunit gamma 3): located in, ISS; IEA
- TMEM108 (transmembrane protein 108): located in, ISS; IEA
- SLC4A10 (solute carrier family 4 member 10): located in, ISS
- GRID2 (glutamate ionotropic receptor delta type subunit 2): located in, IEA
